Organism: Dictyostelium discoideum
Source: Gene Ontology annotations
Aspect: biological process
Evidence codes: IMP mutant phenotype

Genes annotated directly (3):
- acaA (adenylate cyclase): acts upstream of or within, IMP PMID:15821137
- DDB_G0285967 (C2 tensin-type domain-containing protein): acts upstream of or within, IMP PMID:25247494
- gbpD (RasGEF domain-containing protein): acts upstream of or within, IMP PMID:15827084

GO term: lateral pseudopodium assembly
The extension of a pseudopodium from the lateral area of a cell.
Identifier: GO:0031271
Parent terms: is a pseudopodium assembly
